# Merkel cell polyomavirus large T antigen

Organism: Homo sapiens
Source: Enrichr library Virus-Host PPI P-HIPSTer 2020
Set type: human proteins that interact, or are predicted to interact, with a virus or viral protein
Resource: http://phipster.org/

Genes (52):
- HSPA4 (heat shock protein family A (Hsp70) member 4)
- NCBP1 (nuclear cap binding protein subunit 1)
- YWHAE (tyrosine 3-monooxygenase/tryptophan 5-monooxygenase activation protein epsilon)
- TP63 (tumor protein p63)
- ELAVL1 (ELAV like RNA binding protein 1)
- SUMO2 (small ubiquitin like modifier 2)
- H2AX (H2A.X variant histone)
- EP300 (EP300 lysine acetyltransferase)
- LILRB1 (leukocyte immunoglobulin like receptor B1)
- TP53 (tumor protein p53)
- TK1 (thymidine kinase 1)
- NDUFA9 (NADH:ubiquinone oxidoreductase subunit A9)
- RPS20 (ribosomal protein S20)
- FN1 (fibronectin 1)
- YWHAZ (tyrosine 3-monooxygenase/tryptophan 5-monooxygenase activation protein zeta)
- ATM (ATM serine/threonine kinase)
- YWHAB (tyrosine 3-monooxygenase/tryptophan 5-monooxygenase activation protein beta)
- YWHAQ (tyrosine 3-monooxygenase/tryptophan 5-monooxygenase activation protein theta)
- DNAJB7 (DnaJ heat shock protein family (Hsp40) member B7)
- UBD (ubiquitin like modifier D)
- CDK2 (cyclin dependent kinase 2)
- GSK3B (glycogen synthase kinase 3 beta)
- HSPA5 (heat shock protein family A (Hsp70) member 5)
- SRC (SRC proto-oncogene, non-receptor tyrosine kinase)
- VCP (valosin containing protein)
- PFAS (phosphoribosylformylglycinamidine synthase)
- RB1 (RB transcriptional corepressor 1)
- BAG3 (BAG cochaperone 3)
- TRIB3 (tribbles pseudokinase 3)
- UBC (ubiquitin C)
- PPP2R1B (protein phosphatase 2 scaffold subunit Abeta)
- GRB2 (growth factor receptor bound protein 2)
- APP (amyloid beta precursor protein)
- CECR2 (CECR2 histone acetyl-lysine reader)
- TAP2 (transporter 2, ATP binding cassette subfamily B member)
- ESR1 (estrogen receptor 1)
- RBL1 (RB transcriptional corepressor like 1)
- HSPA8 (heat shock protein family A (Hsp70) member 8)
- BRCA1 (BRCA1 DNA repair associated)
- SFN (stratifin)
- MSN (moesin)
- TP73 (tumor protein p73)
- PPP2R1A (protein phosphatase 2 scaffold subunit Aalpha)
- CSNK2A1 (casein kinase 2 alpha 1)
- YWHAH (tyrosine 3-monooxygenase/tryptophan 5-monooxygenase activation protein eta)
- YWHAG (tyrosine 3-monooxygenase/tryptophan 5-monooxygenase activation protein gamma)
- CTNNB1 (catenin beta 1)
- RBL2 (RB transcriptional corepressor like 2)
- ING3 (inhibitor of growth family member 3)
- STAT1 (signal transducer and activator of transcription 1)
- STAT3 (signal transducer and activator of transcription 3)
- CUL3 (cullin 3)
